# PKG2/Prkg2

Organism: Rattus norvegicus
Source: PTMsigDB
Category: kinase substrate sites curated by PhosphoSitePlus

Substrates and sites (2):
- Prkg2 (protein kinase cGMP-dependent 2): S110; S445; S114
- Q99JE6: S1105; S26
